SLITRK4
Homo sapiens, miEAA, miRTarBase mature

microRNAs (42):
hsa-miR-342-3p, hsa-miR-568, hsa-miR-4643, hsa-miR-4422, hsa-miR-129-5p, hsa-miR-103a-2-5p, hsa-miR-30a-3p, hsa-miR-2681-5p, hsa-miR-1277-5p, hsa-miR-3942-3p, hsa-miR-5580-3p, hsa-miR-142-5p, hsa-miR-190a-3p, hsa-miR-3941, hsa-miR-222-5p, hsa-miR-603, hsa-miR-8064, hsa-miR-1324, hsa-miR-5100, hsa-miR-3140-3p, hsa-miR-6866-3p, hsa-miR-4789-3p, hsa-miR-10a-3p, hsa-miR-5011-5p, hsa-miR-124-3p,
hsa-miR-4789-5p, hsa-miR-30e-3p, hsa-miR-511-3p, hsa-miR-340-5p, hsa-miR-188-5p, hsa-miR-5590-3p, hsa-miR-329-3p, hsa-miR-16-1-3p, hsa-miR-6835-3p, hsa-miR-5003-3p, hsa-miR-8485, hsa-miR-324-5p, hsa-miR-30d-3p, hsa-miR-223-5p, hsa-miR-377-3p, hsa-miR-3924, hsa-miR-362-3p
